Signature: Lymphoma_Flotho06_32genes
Species: Homo sapiens
Database: GeneSigDB
Description: Table 1a. Genes significantly associated with MRD on day 46: Genes underexpressed in MRD 
Tissue: Lymphoma
Study organism: Human
Platform: affy_U133A
Source paper: PMID 16627760, Table1a1

Genes (31):
CNR1, BAIAP2, LMNB1, SNN, ANKRD40, DDX60, ESPL1, ZCCHC24, CA12, PALMD, MRGBP, TMEM131L, INSM1, FBN2, CD8B, MRPL28, PDLIM2, CASP8AP2, ASF1B, EHMT2, TCL6, ZSCAN12, ZNF135, IGHV3-7, POLD1,
DHX58, TNFSF13, JAKMIP2, TRIM21, KLHL11, TTLL4
